# nuclear transcription factor complex (GO:0044798)

Organism: Danio rerio
Source: FishEnrichr library GO Cellular Component 2018
Set type: genes annotated to a Gene Ontology cellular component

Genes (59):
- sox1b (SRY-box transcription factor 1b)
- pparg (peroxisome proliferator-activated receptor gamma)
- si:ch1073-349o24
- nfatc3b (nuclear factor of activated T cells 3b)
- sox21a (SRY-box transcription factor 21a)
- snapc1b (small nuclear RNA activating complex, polypeptide 1b)
- sox21b (SRY-box transcription factor 21b)
- sox2 (SRY-box transcription factor 2)
- nr1i2 (nuclear receptor subfamily 1, group I, member 2)
- ppardb (peroxisome proliferator-activated receptor delta b)
- nfatc1 (nuclear factor of activated T cells 1)
- sox4a (SRY-box transcription factor 4a)
- raraa (retinoic acid receptor, alpha a)
- sox14 (SRY-box transcription factor 14)
- ascl1b (achaete-scute family bHLH transcription factor 1b)
- sox4b (SRY-box transcription factor 4b)
- pparda (peroxisome proliferator-activated receptor delta a)
- nfatc2a (nuclear factor of activated T cells 2a)
- nr1d4b (nuclear receptor subfamily 1, group D, member 4b)
- sox11b (SRY-box transcription factor 11b)
- nr5a1a (nuclear receptor subfamily 5, group A, member 1a)
- sox18 (SRY-box transcription factor 18)
- nr1d4a (nuclear receptor subfamily 1, group D, member 4a)
- nr1h5 (nuclear receptor subfamily 1, group H, member 5)
- thraa (thyroid hormone receptor alpha a)
- nr5a2 (nuclear receptor subfamily 5, group A, member 2)
- nr1d1 (nuclear receptor subfamily 1, group d, member 1)
- max (myc associated factor X)
- LOC103910042 (transcription factor Sox-14)
- ascl1a (achaete-scute family bHLH transcription factor 1a)
- nfatc3a (nuclear factor of activated T cells 3a)
- thrb (thyroid hormone receptor beta)
- sox32 (SRY-box transcription factor 32)
- nr5a1b (nuclear receptor subfamily 5, group A, member 1b)
- rargb (retinoic acid receptor, gamma b)
- vdra (vitamin D receptor a)
- thrab (thyroid hormone receptor alpha b)
- nr1d2b (nuclear receptor subfamily 1, group D, member 2b)
- pparab (peroxisome proliferator-activated receptor alpha b)
- rarab (retinoic acid receptor, alpha b)
- rarga (retinoic acid receptor gamma a)
- sox7 (SRY-box transcription factor 7)
- sox3 (SRY-box transcription factor 3)
- LOC571865
- nr1h3 (nuclear receptor subfamily 1, group H, member 3)
- sox19a (SRY-box transcription factor 19a)
- nfatc4 (nuclear factor of activated T cells 4)
- nfat5b (nuclear factor of activated T cells 5b)
- snapc1a (small nuclear RNA activating complex, polypeptide 1a)
- nfat5a (nuclear factor of activated T cells 5a)
- sox19b (SRY-box transcription factor 19b)
- sox1a (SRY-box transcription factor 1a)
- sox17 (SRY-box transcription factor 17)
- nr1h4 (nuclear receptor subfamily 1, group H, member 4)
- pparaa (peroxisome proliferator-activated receptor alpha a)
- vdrb (vitamin D receptor b)
- sox11a (SRY-box transcription factor 11a)
- sox12 (SRY-box transcription factor 12)
- nr5a5 (nuclear receptor subfamily 5, group A, member 5)
